Category: Neuronal function: synaptic function: other
Species: Caenorhabditis elegans
Database: WormCat

Genes (28):
- sol-1 (Suppressor of lurcher protein 1)
- aex-1 (C2 domain-containing protein aex-1)
- sad-1 (Serine/threonine kinase SAD-1)
- syd-2 (Liprin-alpha)
- unc-31 (Calcium-dependent secretion activator)
- eat-18 (uncharacterized protein)
- ida-1 (Receptor-type tyrosine-protein phosphatase-like ida-1)
- rbf-1 (Rabphilin-1)
- cab-1 (Protein cab-1)
- unc-26 (Synaptojanin)
- cpx-1 (Putative complexin-1)
- unc-10 (Rab-3-interacting molecule unc-10)
- unc-116 (Kinesin heavy chain)
- nrx-1 (Neurexin-3-beta)
- sol-2 (CUB domain-containing protein)
- unc-122 (Olfactomedin-like domain-containing protein)
- rig-3 (Neuronal immunoglobulin domain-containing protein rig-3)
- ric-4 (Synaptosomal-associated protein)
- dyb-1 (Dystrobrevin-1)
- syg-1 (Ig-like domain-containing protein;Synaptogenesis protein syg-1)
- nlg-1 (Carboxylesterase type B domain-containing protein;Neuroligin-1)
- aex-4 (t-SNARE protein aex-4)
- unc-16 (JNK-interacting protein)
- ace-3 (Carboxylic ester hydrolase)
- syg-2 (Nephrin;Synaptogenesis protein syg-2)
- oig-4 (Immunoglobulin domain-containing protein oig-4)
- unc-14 (RUN domain-containing protein)
- unc-55 (Nuclear hormone receptor unc-55)
